Cestode Infections
Homo sapiens, DisGeNET, all sources

UMLS: C0007894
Class: Disease or Syndrome

Score 0.1 to 0.3 (1):
- MUC2 (mucin 2, oligomeric mucus/gel-forming)

Score below 0.1, mostly text-mined (7):
- MT-CO1 (mitochondrially encoded cytochrome c oxidase I)
- CYLD (CYLD lysine 63 deubiquitinase)
- EGFR (epidermal growth factor receptor)
- HDC (histidine decarboxylase)
- IL10 (interleukin 10)
- TNMD (tenomodulin)
- MFT2 (Trichoepithelioma, multiple familial, 2)
